idiopathic pulmonary fibrosis
Homo sapiens, DISEASES (Jensen lab), experiments channel; confidence from 1 to 5

A pulmonary fibrosis that is characterized by scarring of the lung characterized by stiffness in the lungs and makes it difficult to breathe.

Identifier: DOID:0050156
Synonyms: cryptogenic fibrosing alveolitis; familial idiopathic pulmonary fibrosis; fibrocystic pulmonary dysplasia; fibrocystic pulmonary dysplasias; Idiopathic Fibrosing Alveolitis, Chronic Form; idiopathic pulmonary fibroses
Parent terms: is a autosomal dominant disease; is a pulmonary fibrosis

Genes annotated directly: confidence 2, TIGA (82):
ATP11A FAM13A DSCC1 KNSTRN DPP9 ACTRT3 SNRNP25 TMEM42 ZKSCAN1 HBA2 RAD51 CHST14 HBA1 ZDHHC3 LRRC31 STMN3 ZNF3 RHBDF1 DISP2 RTEL1 MRM2 TAF2 SLC6A18 TAF6 KNL1
GMEB2 DSP TIPE1 AKAP13 KIAA1143 BRSK2 LUC7L PHGR1 CCDC9B MAD1L1 MUC5AC KIF15 HBQ1 ARFRP1 LRRIQ4 AZGP1 RMDN3 ZSCAN21 CLPTM1L SLC6A19 ZBTB46 TIGD2 LIME1 INAFM2 TOLLIP
CNPY4 MYDGF MAPT MYNN MBLAC1 SNRNP48 KANSL1 FEM1A IVD MCM7 COL14A1 NPRL3 AP4M1 HBM TNFRSF6B SLC2A4RG LRRC34 DEPTOR TERT POLR3K MCF2L HBZ COPS6 ELFN1 TGM4
TICAM1 MPG MUC5B BAHD1 CCDC32 ZGPAT RPUSD2

Genes annotated directly: confidence 1, TIGA (27):
ABCC10, CDC42EP5, CRHR1, CRIP3, DLK2, FNDC11, HELZ2, KLHL25, LAIR1, LAIR2, LENG8, LILRA4, MECOM, PCSK6, PTPN14, SELENOS, SH3PXD2A, SLC22A7, SLK, SMYD2, SNRPA1, SPPL2C, STN1, TJAP1, TTBK1,
TTYH1, ZNF318
